# larval Hugin neuron

Organism: Drosophila melanogaster
Source: Alliance of Genome Resources curated wild-type expression

Larval neuron that expresses Hugin. There are approximately 20 of these neurons per larva, with their cell bodies located in the ventral mandibular and maxillary neuromeres (Melcher and Pankratz, 2005; Park et al., 2008). They can be divided into distinct subsets based on whether they project to the protocerebrum, ventral nerve cord, ring gland or the pharynx (Bader et al., 2007). All larval Hugin neurons receive synaptic input within the subesophageal zone (Schlegel et al., 2016).

Genes expressed here (1):
- Hug (Hugin): (third instar larval stage, RNA in situ) PMID:17436293

Further genes annotated to more specific terms (4):
- l(2)Mai179
- ChAT (Choline acetyltransferase)
- amon (amontillado)
- CenB1A (Centaurin beta 1A)

Identifier: FBbt:00110921
Synonyms: larval hugin cell
Parent terms: is a gnathal ganglion neuron; is a larval peptidergic neuron; is a larval CNS neuron; is a Hugin neuron
Child terms with annotated genes: larval corpus cardiacum-innervating Hugin neuron (5); larval pharynx-innervating Hugin neuron (2); larval protocerebrum-innervating Hugin neuron (2); larval VNC-innervating Hugin neuron (2)
